# ventricular septum development

Organism: Homo sapiens
Source: Harmonizome dataset GO Biological Process Annotations
Set type: biological process
Association: gene-biological process associations from curated gene annotations
Measurement: association by literature curation

The progression of the ventricular septum over time from its formation to the mature structure. (Gene Ontology, GO_0003281)

Genes (18):
- CCN1 (cellular communication network factor 1)
- DAND5 (DAN domain BMP antagonist family member 5)
- FRS2 (fibroblast growth factor receptor substrate 2)
- GATA3 (GATA binding protein 3)
- GATA4 (GATA binding protein 4)
- GJA5 (gap junction protein alpha 5)
- HEG1 (heart development protein with EGF like domains 1)
- HES1 (hes family bHLH transcription factor 1)
- HOXA13 (homeobox A13)
- LMO4 (LIM domain only 4)
- LUZP1 (leucine zipper protein 1)
- NPRL3 (NPR3 like, GATOR1 complex subunit)
- SALL1 (spalt like transcription factor 1)
- SALL4 (spalt like transcription factor 4)
- STRA6 (signaling receptor and transporter of retinol STRA6)
- TBX5 (T-box transcription factor 5)
- TRIP11 (thyroid hormone receptor interactor 11)
- XIRP2 (xin actin binding repeat containing 2)

Link: http://amigo.geneontology.org/amigo/term/GO:0003281
